Disease: autosomal recessive hyaline body myopathy
Species: Danio rerio
Database: Alliance of Genome Resources disease annotations
Description: A hyaline body myopathy that has material basis in compound heterozygous or homozygous mutation in MYH7 on 14q11.2.
Identifier: DOID:0111268
Synonyms: autosomal recessive myosin storage congenital myopathy 7B; autosomal recessive myosin storage myopathy; CMYO7B; CMYP7B; congenital myopathy 7B; MSMB
Parent terms: is a autosomal recessive disease; is a hyaline body myopathy
Evidence codes: IEA electronic annotation

Associated genes (5):
- smyhc3 (slow myosin heavy chain 3): implicated via orthology, IEA based on MYH7 (Hsa)
- smyhc2 (slow myosin heavy chain 2): implicated via orthology, IEA based on MYH7 (Hsa)
- smyhc1 (slow myosin heavy chain 1): implicated via orthology, IEA based on MYH7 (Hsa)
- myh7 (myosin heavy chain 7): implicated via orthology, IEA based on MYH7 (Hsa)
- myh7l (myosin heavy chain 7-like): implicated via orthology, IEA based on MYH7 (Hsa)
